histone H3K9 methyltransferase activity
Xenopus tropicalis, Gene Ontology annotations

Catalysis of the reaction: S-adenosyl-L-methionine + histone H3 L-lysine (position 9) = S-adenosyl-L-homocysteine + histone H3 N6-methyl-L-lysine (position 9). This reaction is the addition of up to three methyl groups to the lysine residue at position 9 of the histone H3 protein.

Identifier: GO:0046974
Synonyms: histone H3K9 methylase activity; histone lysine N-methyltransferase activity (H3-K9 specific); histone methylase activity (H3-K9 specific); histone methyltransferase activity (H3-K9 specific); histone-H3K9 methyltransferase activity
Parent terms: is a protein-lysine N-methyltransferase activity; is a histone H3 methyltransferase activity
Child terms with annotated genes: histone H3K9me2 methyltransferase activity (3); histone H3K9 trimethyltransferase activity (1)
Aspect: molecular function
Evidence codes: IBA biological aspect of ancestor; IEA electronic annotation; ISS sequence or structural similarity

Genes annotated directly (6):
- setdb2 (SET domain bifurcated 2): enables, ISS; IEA; IBA
- suv39h2 (suppressor of variegation 3-9 homolog 2): enables, IEA
- suv39h1 (suppressor of variegation 3-9 homolog 1): enables, IBA
- ehmt1 (euchromatic histone-lysine N-methyltransferase 1): enables, IEA; IBA
- ehmt2 (euchromatic histone-lysine N-methyltransferase 2): enables, IBA
- setdb1 (SET domain bifurcated 1): enables, IEA; IBA
